Compound: OTUB1/USP8-IN-1
Species: Homo sapiens
Database: Probes & Drugs

Targets (5):
- OTUB1 (OTU deubiquitinase, ubiquitin aldehyde binding 1): inhibitor; biochemical pActivity 9.77; cellular pActivity 9.77
- USP1 (ubiquitin specific peptidase 1): inhibitor; biochemical pActivity 5.86
- USP2 (ubiquitin specific peptidase 2): biochemical pActivity 5.42
- USP36 (ubiquitin specific peptidase 36): biochemical pActivity 5.08
- USP8 (ubiquitin specific peptidase 8): inhibitor; biochemical pActivity 9.55; cellular pActivity 9.55
